Organism: Homo sapiens
Source: Harmonizome dataset GO Biological Process Annotations 2023
Set type: biological process
Association: gene-biological process associations from curated gene annotations
Measurement: association by literature curation

Genes (15):
- CAMSAP3 (calmodulin regulated spectrin associated protein family member 3)
- CDC42 (cell division cycle 42)
- EZR (ezrin)
- MSN (moesin)
- MYO9A (myosin IXA)
- NHERF1 (NHERF family PDZ scaffold protein 1)
- OPHN1 (oligophrenin 1)
- RAB10 (RAB10, member RAS oncogene family)
- RAP2A (RAP2A, member of RAS oncogene family)
- RHOA (ras homolog family member A)
- SCRIB (scribble planar cell polarity protein)
- SH3BP1 (SH3 domain binding protein 1)
- SYNE4 (spectrin repeat containing nuclear envelope family member 4)
- YAP1 (Yes1 associated transcriptional regulator)
- ZDHHC7 (zDHHC palmitoyltransferase 7)

Set: polarized epithelial cell differentiation
The process in which a relatively unspecialized cell acquires specialized features of a polarized epithelial cell. The polarized epithelial cell can be any of the cells within an epithelium where the epithelial sheet is oriented with respect to the planar axis. (Gene Ontology, GO_0030859)
Link: http://amigo.geneontology.org/amigo/term/GO_0030859
